Set: eb orig d5
Species: Homo sapiens
Database: Enrichr library Enrichr Users Contributed Lists 2020
Set type: gene lists contributed by users
Resource: https://maayanlab.cloud/Enrichr

Genes (440):
AAMDC, ABRACL, ADAM10, ADD3, AFMID, AHCY, ANAPC11, ANAPC16, ANKRD50, APLP2, APOC1, APRT, ARGLU1, ARID1A, ARID3B, ARL2, ARMCX2, ARPC1A, ARPC3, ATAD5, ATP1A2, ATP2B1, ATP5MC2, ATP5MF, ATP5MG,
ATP5MGL, AXL, BNIP3, BST2, CA14, CADM1, CAMKMT, CBFB, CBX5, CCDC160, CCDC28A, CCNG1, CCNI, CCNL2, CDH2, CDH6, CDK16, CENPW, CETN3, CHD4, CHMP2A, CHURC1, CIRSR, CKS1B, CKS2,
CLIC1, CMC1, CNFN, CNTNAP2, COL4A1, COL4A5, COX17, COX4I1, COX5B, COX6B1, COXFA4, CRABP2, CSRP2, CTDSPL, CTDSPL2, CYBA, DACH1, DCP2, DEK, DLK1, DMD, DNAJC15, DNPH1, DPM3, DPY30,
DRAM2, DUSP6, ECT2, EEF2, EFNA5, EIF2S3, EIF2S3B, EIF3K, EIF4B, ELOB, ELP4, EMP2, ENC1, ENO1, EPHA4, ETV5, EXOSC8, FAM162A, FAU, FBLN1, FBN2, FERMT2, FEZF1, FGFR1, FIRRE,
FJX1, FKBP3, FKBP7, FLRT3, FRZB, FSTL1, FTH1, FTL, FZD5, FZD8, GJA1, GLCCI1, GLUL, GNAS, GNG5, GNG5B, GPC3, GREB1L, GSTP1, GULP1, HDGF, HELLS, HEPH, HES1, HESX1,
HMGA1, HMGA2, HMGB2, HNRNPA0, HNRNPA1, HNRNPA1L2, HNRNPA1L3, HNRNPA3, HNRNPAB, HNRNPH1, HNRNPL, HS6ST2, HSBP1, HSPB1, ID1, ID2, ID3, IFI27, IFI27L1, IFI27L2, IFITM1, IFITM2, IFITM3, IFT74, IGFBP5,
IGHG1, IGHG2, IGHG3, IGHG4, IMMP1L, IPO5, ISG15, ITGB3BP, KIZ, KNTC1, KRABD5, LAGE3, LAMTOR2, LAMTOR4, LAMTOR5, LAPTM4A, LDHA, LGALS1, LGR4, LHX2, LIN28A, LIX1, LMAN1, LSM3, LSM4,
LSM5, LSM7, MAF, MAPK10, MCM3, MDK, MED28, MEST, MGST1, MICOS13, MMD, MRPL14, MRPL22, MRPL41, MRPL52, MRPS21, MTA3, MZT2A, MZT2B, NCOA3, NDUFA1, NDUFA12, NDUFA13, NDUFA3, NDUFB10,
NDUFB11, NDUFB3, NDUFB4, NDUFS8, NIPSNAP1, NKTR, NMT1, NNAT, NONO, NOP53, NPC2, NSD2, NUDT1, OCIAD2, OGT, OSTC, OTX2, PABPC1, PABPC3, PAMR1, PCBP1, PCBP2, PCLAF, PET100, PFDN5,
PFN1, PGAM1, PGAM4, PGAP1, PGK1, PHIP, PIN4, PKM, PLCH1, PNISR, POLR2F, POLR2I, POLR2J, POLR2J2, POLR2J3, PPP1CB, PPP1CC, PPP1R9A, PPP3CA, PRSS23, PRTG, PSIP1, PSMA2, PSMB6, PTBP2,
PTGR1, PTMA, PTN, PTPMT1, PTPN13, PTPRD, RANBP1, RASGEF1B, RBIS, RBMS1, RCN1, RIDA, RNASEH2C, RNF213, ROBO1, ROMO1, RPA3, RPL10A, RPL11, RPL12, RPL13, RPL13A, RPL14, RPL15, RPL18,
RPL18A, RPL23, RPL23A, RPL24, RPL26, RPL26L1, RPL27A, RPL28, RPL29, RPL3, RPL30, RPL31, RPL32, RPL34, RPL35A, RPL36, RPL36A, RPL36AL, RPL37, RPL37A, RPL37AP8, RPL39, RPL6, RPL7A, RPLP0,
RPLP0P6, RPLP1, RPLP2, RPP30, RPS11, RPS12, RPS14, RPS15, RPS15A, RPS16, RPS18, RPS19, RPS2, RPS21, RPS23, RPS25, RPS27, RPS28, RPS29, RPS3, RPS3A, RPS5, RPS6, RPS7, RPS8,
RPS9, RPSA, RPSA2, RREB1, S100A13, S100A4, SALL1, SALL2, SAP18, SAT1, SCG5, SCUBE1, SDHAF3, SEL1L3, SELENOW, SEMA3A, SEMA6A, SERF2, SERPING1, SERPINH1, SESN3, SFRP1, SFRP2, SH3BGRL3, SINHCAF,
SIVA1, SIX3, SKIDA1, SLC2A14, SLC2A3, SMAD2, SMAD4, SMARCA1, SMARCA4, SMARCC1, SMARCD1, SMG1, SMIM20, SMIM26, SMIM30, SNRPD2, SNRPE, SNU13, SOX11, SOX2, SOX21, SPRY1, SPRY2, SRSF7, SSBP1,
SSBP2, SSR4, ST6GALNAC5, STK26, STRN3, STYX, SUB1, SULF1, SUMO2, TAOK1, TCEAL9, TCF4, TCF7L2, TFDP1, TFDP3, TFPI, TIMP1, TJP1, TLE4, TMEM167A, TMEM256, TMEM258, TNNI3, TNNT1, TOMM20,
TPBG, TPI1, TPM2, TPM4, TPRKB, TPT1, TPT1P8, TRA2A, TRAPPC6A, TRIM71, TRMT112, TSTD1, TUBA1B, TUBB, TUBG1, TUSC3, TUT4, TZMP1, UBA52, UBB, UBE2C, UBE2E1, UBE2I, UBL5, UGDH,
UQCC2, UQCRH, UQCRHL, VAMP8, WASF2, WDR54, WNK3, YBX1, ZC3H4, ZFHX4, ZIC2, ZIC5, ZMYM2, ZNF22, ZNF521
